Organism: Homo sapiens
Source: miEAA, NPInter mature

microRNAs (14):
- hsa-miR-574-3p
- hsa-miR-576-3p
- hsa-miR-217-5p
- hsa-miR-6807-3p
- hsa-miR-212-3p
- hsa-miR-485-3p
- hsa-miR-1257
- hsa-miR-3118
- hsa-miR-134-5p
- hsa-miR-149-3p
- hsa-miR-330-3p
- hsa-miR-194-5p
- hsa-miR-652-3p
- hsa-miR-124-3p

microRNA set: CYFIP2
